Relations of Homo sapiens AURKAIP1 in curated interaction databases, through Pathway Commons

AURKAIP1 interacts with ABCD3 (IntAct/BioGRID) [PMID 29568061]; ABHD4 (IntAct/BioGRID) [PMID 32296183]; ACAT1 (IntAct/BioGRID) [PMID 29568061]; ACOT1 (IntAct/BioGRID) [PMID 29568061]; ACOT2 (IntAct/BioGRID) [PMID 29568061]; AFG3L2 (IntAct/BioGRID) [PMID 29568061]; AGR2 (BioGRID) [PMID 30575818]; AJUBA (HPRD) [PMID 13678582]; ARHGEF2 (IntAct/BioGRID) [PMID 29568061]; ARID4B (IntAct/BioGRID) [PMID 29568061]; ATP2A2 (IntAct/BioGRID) [PMID 29568061]; ATP5F1B (IntAct/BioGRID) [PMID 29568061]; ATP5F1C (IntAct/BioGRID) [PMID 29568061]; ATP5PB (IntAct/BioGRID) [PMID 29568061]; ATP5PD (IntAct/BioGRID) [PMID 29568061]; ATP5PO (IntAct/BioGRID) [PMID 29568061]; ATPAF1 (IntAct/BioGRID) [PMID 29568061]; AURKA (IntAct/BioGRID/HPRD) [PMID 12244051, 17452972]; BOP1 (IntAct/BioGRID) [PMID 29568061]; BPTF (IntAct/BioGRID) [PMID 29568061]; BRD4 (BioGRID) [PMID 30554943]; C1QBP (IntAct/BioGRID) [PMID 29568061]; C7orf50 (IntAct/BioGRID) [PMID 29568061]; CARS2 (IntAct/BioGRID) [PMID 29568061]; CDK2 (BioGRID) [PMID 21319273].
AURKAIP1 interacts with CEP131 (BioGRID) [PMID 17452972]; CHCHD1 (IntAct) [PMID 32737313]; CHCHD2P9 (IntAct) [PMID 29568061]; CHD3 (IntAct/BioGRID) [PMID 29568061]; CHTOP (IntAct/BioGRID) [PMID 29568061]; CLPP (IntAct/BioGRID) [PMID 29568061]; CLPX (IntAct/BioGRID) [PMID 29568061]; CNOT1 (IntAct/BioGRID) [PMID 26496610]; COQ2 (BioGRID) [PMID 27499296]; CSNK2A1 (IntAct/BioGRID) [PMID 28514442]; CTCF (IntAct/BioGRID) [PMID 29568061]; CUL3 (IntAct/BioGRID) [PMID 21145461]; DAP3 (IntAct/BioGRID) [PMID 28514442, 29568061, 32737313, 33961781]; DCAF1 (IntAct/BioGRID) [PMID 28514442, 33961781]; DCTN3 (IntAct/BioGRID) [PMID 29568061]; DDX10 (IntAct/BioGRID) [PMID 29568061]; DDX18 (IntAct/BioGRID) [PMID 29568061]; DDX24 (IntAct/BioGRID) [PMID 29568061]; DDX27 (IntAct/BioGRID) [PMID 29568061]; DDX50 (IntAct/BioGRID) [PMID 29568061]; DDX51 (IntAct/BioGRID) [PMID 29568061]; DDX52 (IntAct/BioGRID) [PMID 29568061]; DDX54 (IntAct/BioGRID) [PMID 29568061]; DDX56 (IntAct/BioGRID) [PMID 29568061]; DEFB127 (IntAct/BioGRID) [PMID 32296183].
AURKAIP1 interacts with DHX30 (IntAct/BioGRID) [PMID 29568061]; DHX37 (IntAct/BioGRID) [PMID 29568061]; DIMT1 (IntAct/BioGRID) [PMID 29568061]; DLAT (IntAct/BioGRID) [PMID 29568061]; DLST (IntAct/BioGRID) [PMID 29568061]; DNAJA3 (IntAct/BioGRID) [PMID 29568061]; DNLZ (IntAct/BioGRID) [PMID 28514442, 33961781]; DPM1 (IntAct/BioGRID) [PMID 29568061]; ECH1 (IntAct/BioGRID) [PMID 29568061]; ECHS1 (IntAct/BioGRID) [PMID 29568061]; EHMT2 (IntAct) [PMID 26028330]; EIF2S2 (IntAct/BioGRID) [PMID 29568061]; ELAC2 (IntAct/BioGRID) [PMID 29568061]; ERAL1 (IntAct/BioGRID) [PMID 29568061]; ETFA (IntAct/BioGRID) [PMID 29568061]; ETFB (IntAct/BioGRID) [PMID 29568061]; FAM9B (IntAct/BioGRID) [PMID 25416956]; FANCI (IntAct/BioGRID) [PMID 29568061]; FBXO11 (IntAct/BioGRID) [PMID 28514442, 33961781]; FHL3 (IntAct/BioGRID) [PMID 29568061]; FNTB (IntAct/BioGRID) [PMID 28514442, 33961781]; FTSJ3 (IntAct/BioGRID) [PMID 29568061]; GADD45GIP1 (IntAct/BioGRID) [PMID 29568061, 32737313]; GATA3 (IntAct) [PMID 26028330]; GATB (IntAct/BioGRID) [PMID 29568061].
AURKAIP1 interacts with GEMIN7 (IntAct/BioGRID) [PMID 26496610]; GFM1 (IntAct) [PMID 32737313]; GLS (IntAct/BioGRID) [PMID 29568061]; GLUD1 (IntAct/BioGRID) [PMID 29568061]; GNL2 (IntAct/BioGRID) [PMID 29568061]; GNL3 (IntAct/BioGRID) [PMID 29568061]; GPATCH4 (IntAct/BioGRID) [PMID 29568061]; GSK3A (IntAct/BioGRID) [PMID 30824926]; GTF3C1 (IntAct/BioGRID) [PMID 29568061]; GTF3C3 (IntAct/BioGRID) [PMID 29568061]; GTPBP4 (IntAct/BioGRID) [PMID 29568061]; HADHA (IntAct/BioGRID) [PMID 29568061]; HADHB (IntAct/BioGRID) [PMID 29568061]; HAGH (IntAct/BioGRID) [PMID 29568061]; HDGFL2 (IntAct/BioGRID) [PMID 29568061]; HINT2 (IntAct/BioGRID) [PMID 29568061]; HNRNPR (IntAct/BioGRID) [PMID 28514442]; HSD17B10 (IntAct/BioGRID) [PMID 29568061]; HSPD1 (IntAct/BioGRID) [PMID 29568061]; IARS1 (IntAct/BioGRID) [PMID 29568061]; IARS2 (IntAct/BioGRID) [PMID 29568061]; IBA57 (IntAct/BioGRID) [PMID 29568061]; IPO7 (IntAct/BioGRID) [PMID 28514442, 33961781]; KARS1 (IntAct/BioGRID) [PMID 29568061]; KGD4 (IntAct/BioGRID) [PMID 29568061].
AURKAIP1 interacts with KIF5C (IntAct/BioGRID) [PMID 29568061]; KNOP1 (IntAct/BioGRID) [PMID 29568061]; KRI1 (IntAct/BioGRID) [PMID 29568061]; KRR1 (IntAct/BioGRID) [PMID 29568061]; LAS1L (IntAct/BioGRID) [PMID 29568061]; LETM1 (IntAct/BioGRID) [PMID 29568061]; LLPH (IntAct/BioGRID) [PMID 29568061]; LONP1 (IntAct/BioGRID) [PMID 29568061, 33961781]; LRPPRC (IntAct/BioGRID) [PMID 29568061]; LRRC49 (IntAct/BioGRID) [PMID 29568061]; LYAR (IntAct/BioGRID) [PMID 29568061]; MAGED2 (IntAct/BioGRID) [PMID 29568061]; MMAB (IntAct/BioGRID) [PMID 29568061]; MMADHC (IntAct/BioGRID) [PMID 28514442, 33961781]; MRM3 (IntAct/BioGRID) [PMID 29568061]; MRPL1 (IntAct/BioGRID) [PMID 29568061]; MRPL10 (IntAct/BioGRID) [PMID 29568061, 32737313]; MRPL11 (IntAct/BioGRID) [PMID 29568061, 32737313]; MRPL12 (IntAct/BioGRID) [PMID 29568061, 32737313]; MRPL13 (IntAct/BioGRID) [PMID 29568061, 32737313]; MRPL14 (IntAct) [PMID 32737313]; MRPL15 (IntAct/BioGRID) [PMID 29568061, 32737313]; MRPL16 (IntAct) [PMID 32737313]; MRPL17 (IntAct/BioGRID) [PMID 29568061, 32737313]; MRPL19 (IntAct/BioGRID) [PMID 29568061, 32737313].
AURKAIP1 interacts with MRPL2 (IntAct) [PMID 32737313]; MRPL20 (IntAct) [PMID 32737313]; MRPL21 (IntAct/BioGRID) [PMID 29568061, 32737313]; MRPL22 (IntAct/BioGRID) [PMID 29568061]; MRPL23 (IntAct/BioGRID) [PMID 29568061, 32737313]; MRPL24 (IntAct/BioGRID) [PMID 29568061, 32737313]; MRPL27 (IntAct/BioGRID) [PMID 29568061, 32737313]; MRPL28 (IntAct/BioGRID) [PMID 29568061, 32737313]; MRPL3 (IntAct/BioGRID) [PMID 29568061, 32737313]; MRPL30 (IntAct) [PMID 32737313]; MRPL32 (IntAct) [PMID 32737313]; MRPL33 (IntAct) [PMID 32737313]; MRPL34 (IntAct) [PMID 32737313]; MRPL35 (IntAct) [PMID 32737313]; MRPL36 (IntAct) [PMID 32737313]; MRPL37 (IntAct/BioGRID) [PMID 29568061, 32737313]; MRPL38 (IntAct/BioGRID) [PMID 29568061, 32737313]; MRPL39 (IntAct/BioGRID) [PMID 29568061, 32737313]; MRPL4 (IntAct/BioGRID) [PMID 29568061, 32737313]; MRPL40 (IntAct/BioGRID) [PMID 28514442, 32737313]; MRPL41 (IntAct/BioGRID) [PMID 29568061, 32737313]; MRPL42 (IntAct) [PMID 32737313]; MRPL43 (IntAct/BioGRID) [PMID 29568061, 32737313]; MRPL44 (IntAct/BioGRID) [PMID 29568061, 32737313]; MRPL45 (IntAct/BioGRID) [PMID 28514442, 29568061, 32737313].
AURKAIP1 interacts with MRPL46 (IntAct/BioGRID) [PMID 29568061, 32737313]; MRPL47 (IntAct/BioGRID) [PMID 29568061, 32737313]; MRPL48 (IntAct/BioGRID) [PMID 29568061, 32737313]; MRPL49 (IntAct) [PMID 32737313]; MRPL50 (IntAct/BioGRID) [PMID 29568061, 32737313]; MRPL51 (IntAct) [PMID 32737313]; MRPL53 (IntAct/BioGRID) [PMID 29568061, 32737313]; MRPL54 (IntAct) [PMID 32737313]; MRPL55 (IntAct) [PMID 32737313]; MRPL57 (IntAct) [PMID 32737313]; MRPL58 (IntAct) [PMID 32737313]; MRPL9 (IntAct/BioGRID) [PMID 29568061, 32737313]; MRPS10 (IntAct/BioGRID) [PMID 28514442, 29568061, 32737313, 33961781]; MRPS11 (IntAct/BioGRID) [PMID 28514442, 29568061, 32737313, 33961781]; MRPS12 (IntAct) [PMID 32737313]; MRPS14 (IntAct/BioGRID) [PMID 29568061, 32737313, 33961781]; MRPS15 (IntAct/BioGRID) [PMID 29568061, 32737313, 33961781]; MRPS16 (IntAct/BioGRID) [PMID 29568061, 32737313, 33961781]; MRPS17 (IntAct/BioGRID) [PMID 29568061, 32737313, 33961781]; MRPS18A (IntAct/BioGRID) [PMID 29568061, 32737313]; MRPS18B (IntAct/BioGRID) [PMID 28514442, 29568061, 32737313, 33961781]; MRPS18C (IntAct/BioGRID) [PMID 28514442, 29568061, 32737313, 33961781]; MRPS2 (IntAct/BioGRID) [PMID 28514442, 29568061, 32737313, 33961781]; MRPS21 (IntAct/BioGRID) [PMID 28514442, 29568061, 32737313, 33961781]; MRPS22 (IntAct/BioGRID) [PMID 29568061, 32737313, 33961781].
AURKAIP1 interacts with MRPS23 (IntAct/BioGRID) [PMID 29568061, 32737313]; MRPS24 (IntAct/BioGRID) [PMID 28514442, 29568061, 32737313, 33961781]; MRPS25 (IntAct/BioGRID) [PMID 29568061, 32737313, 33961781]; MRPS26 (IntAct/BioGRID) [PMID 29568061, 32737313, 33961781]; MRPS27 (IntAct/BioGRID) [PMID 28514442, 29568061, 32737313, 33961781]; MRPS28 (IntAct/BioGRID) [PMID 29568061, 32737313]; MRPS30 (IntAct/BioGRID) [PMID 29568061, 32737313]; MRPS31 (IntAct/BioGRID) [PMID 28514442, 29568061, 32737313, 33961781]; MRPS33 (IntAct/BioGRID) [PMID 28514442, 29568061, 32737313, 33961781]; MRPS34 (IntAct/BioGRID) [PMID 29568061, 32737313, 33961781]; MRPS35 (IntAct/BioGRID) [PMID 28514442, 29568061, 32737313, 33961781]; MRPS5 (IntAct/BioGRID) [PMID 28514442, 29568061, 32737313, 33961781]; MRPS6 (IntAct/BioGRID) [PMID 29568061, 32737313]; MRPS7 (IntAct/BioGRID) [PMID 28514442, 29568061, 32737313, 33961781]; MRPS9 (IntAct/BioGRID) [PMID 28514442, 29568061, 32737313, 33961781]; MRS2 (IntAct/BioGRID) [PMID 28514442, 33961781]; MTA3 (IntAct) [PMID 26028330]; MTHFD1L (IntAct/BioGRID) [PMID 29568061]; MTNAP1 (IntAct/BioGRID) [PMID 29568061]; MYBBP1A (IntAct/BioGRID) [PMID 29568061]; MYC (BioGRID) [PMID 35013218]; MYCN (BioGRID) [PMID 35013218]; MYH10 (IntAct/BioGRID) [PMID 29568061]; NAP1L1 (IntAct/BioGRID) [PMID 28514442, 33961781]; NAP1L4 (IntAct/BioGRID) [PMID 29568061].
AURKAIP1 interacts with NAT10 (IntAct/BioGRID) [PMID 29568061]; NDUFA12 (IntAct/BioGRID) [PMID 29568061]; NDUFA13 (IntAct/BioGRID) [PMID 29568061]; NDUFA2 (IntAct/BioGRID) [PMID 29568061]; NDUFA5 (IntAct/BioGRID) [PMID 29568061]; NDUFA6 (IntAct/BioGRID) [PMID 29568061]; NDUFA7 (IntAct/BioGRID) [PMID 29568061]; NDUFA9 (IntAct/BioGRID) [PMID 29568061]; NDUFAF4 (IntAct/BioGRID) [PMID 29568061]; NDUFS1 (IntAct/BioGRID) [PMID 29568061]; NDUFS2 (IntAct/BioGRID) [PMID 29568061]; NDUFS3 (IntAct/BioGRID) [PMID 29568061]; NDUFS4 (IntAct/BioGRID) [PMID 29568061]; NDUFS5 (IntAct/BioGRID) [PMID 29568061]; NDUFS6 (IntAct/BioGRID) [PMID 29568061]; NDUFS7 (IntAct/BioGRID) [PMID 29568061]; NDUFS8 (IntAct/BioGRID) [PMID 29568061]; NDUFV1 (IntAct/BioGRID) [PMID 29568061]; NDUFV2 (IntAct/BioGRID) [PMID 29568061]; NIP7 (IntAct/BioGRID) [PMID 29568061]; NKRF (IntAct/BioGRID) [PMID 29568061]; NME4 (IntAct/BioGRID) [PMID 29568061]; NOA1 (IntAct/BioGRID) [PMID 28514442, 33961781]; NOC3L (IntAct/BioGRID) [PMID 29568061]; NOL8 (IntAct/BioGRID) [PMID 29568061].
AURKAIP1 interacts with NOL9 (IntAct/BioGRID) [PMID 29568061]; NOM1 (IntAct/BioGRID) [PMID 29568061]; NOP16 (IntAct/BioGRID) [PMID 29568061]; NOP53 (IntAct/BioGRID) [PMID 29568061]; NRDC (IntAct/BioGRID) [PMID 28514442, 29568061, 33961781]; NSUN4 (IntAct/BioGRID) [PMID 28514442, 33961781]; NUP205 (IntAct/BioGRID) [PMID 29568061]; NUP43 (BioGRID) [PMID 24927568]; NUP93 (IntAct/BioGRID) [PMID 29568061]; OGDH (IntAct/BioGRID) [PMID 29568061]; P4HA1 (IntAct/BioGRID) [PMID 29568061]; PCID2 (IntAct/BioGRID) [PMID 29568061]; PDCD11 (IntAct/BioGRID) [PMID 29568061]; PER2 (BioGRID) [PMID 35122331]; PES1 (IntAct/BioGRID) [PMID 29568061]; POLDIP2 (IntAct/BioGRID) [PMID 29568061]; PPAN (IntAct/BioGRID) [PMID 29568061]; PRDX3 (IntAct/BioGRID) [PMID 29568061]; PRKRA (BioGRID) [PMID 33961781]; PTCD1 (IntAct/BioGRID) [PMID 29568061]; PTCD3 (IntAct/BioGRID) [PMID 28514442, 29568061, 32737313, 33961781]; PYCR1 (IntAct/BioGRID) [PMID 29568061]; PYCR2 (IntAct/BioGRID) [PMID 29568061]; RAF1 (BioGRID) [PMID 36244648]; RBM11 (IntAct/BioGRID) [PMID 29568061].
AURKAIP1 interacts with RBM28 (IntAct/BioGRID) [PMID 29568061]; RBM34 (IntAct/BioGRID) [PMID 29568061]; REPIN1 (IntAct/BioGRID) [PMID 29568061]; REXO4 (IntAct/BioGRID) [PMID 29568061]; RFC1 (IntAct/BioGRID) [PMID 29568061]; RIOX1 (IntAct/BioGRID) [PMID 29568061]; RNF113A (BioGRID) [PMID 35819319]; RPL13A (BioGRID) [PMID 33961781]; RPL26L1 (IntAct/BioGRID) [PMID 29568061]; RPL3 (IntAct/BioGRID) [PMID 29568061]; RPL32 (IntAct/BioGRID) [PMID 29568061]; RPL36 (IntAct/BioGRID) [PMID 29568061]; RPL7L1 (IntAct/BioGRID) [PMID 29568061]; RPL8 (IntAct/BioGRID) [PMID 29568061]; RPS14 (IntAct/BioGRID) [PMID 29568061]; RPS3A (IntAct/BioGRID) [PMID 29568061]; RRBP1 (IntAct/BioGRID) [PMID 29568061]; RRP1 (IntAct/BioGRID) [PMID 29568061]; RRP12 (IntAct/BioGRID) [PMID 29568061]; RRP15 (IntAct/BioGRID) [PMID 29568061]; RRP1B (IntAct/BioGRID) [PMID 29568061]; SEC16A (IntAct/BioGRID) [PMID 29568061]; SEPTIN7 (IntAct/BioGRID) [PMID 30021884]; SHMT2 (IntAct/BioGRID) [PMID 29568061]; SLIRP (IntAct/BioGRID) [PMID 29568061].
AURKAIP1 interacts with SMC1A (IntAct/BioGRID) [PMID 29568061]; SMPX (BioGRID) [PMID 29568061]; SRGAP2 (IntAct/BioGRID) [PMID 29568061]; SRP68 (IntAct/BioGRID) [PMID 29568061]; SRP72 (IntAct/BioGRID) [PMID 29568061]; SSBP1 (IntAct/BioGRID) [PMID 29568061]; STAU1 (IntAct/BioGRID) [PMID 29568061]; STRBP (IntAct/BioGRID) [PMID 28514442, 29568061, 33961781]; STT3A (IntAct/BioGRID) [PMID 29568061]; SUDS3 (IntAct/BioGRID) [PMID 29568061]; TACO1 (IntAct/BioGRID) [PMID 29568061]; TAF1L (IntAct/BioGRID) [PMID 29568061]; TECR (IntAct/BioGRID) [PMID 29568061]; TEX10 (IntAct/BioGRID) [PMID 29568061]; TFAM (IntAct/BioGRID) [PMID 29568061]; THEM4 (IntAct/BioGRID) [PMID 29568061]; TIMM13 (IntAct/BioGRID) [PMID 29568061]; TIMM44 (IntAct/BioGRID) [PMID 29568061]; TIMM8B (IntAct/BioGRID) [PMID 29568061]; TP53BP1 (IntAct/BioGRID) [PMID 29568061]; TPGS1 (IntAct/BioGRID) [PMID 29568061]; TRMT10C (IntAct/BioGRID) [PMID 29568061]; TRMT1L (IntAct/BioGRID) [PMID 29568061]; UBE2O (IntAct/BioGRID) [PMID 28514442, 29568061, 33961781, 34921745]; UBR4 (IntAct/BioGRID) [PMID 29568061].
AURKAIP1 interacts with URB1 (IntAct/BioGRID) [PMID 29568061]; VWA8 (IntAct/BioGRID) [PMID 29568061]; WDR83 (IntAct/BioGRID) [PMID 28514442, 33961781]; ZFP91 (IntAct/BioGRID) [PMID 28514442, 33961781]; ZNF512 (IntAct/BioGRID) [PMID 29568061].
AURKAIP1 is in a complex with CHCHD1 (IntAct) [PMID 14681455, 25838379, 26789594, 27023846]; DAP3 (IntAct) [PMID 14681455, 25838379, 26789594, 27023846]; MRPS10 (IntAct) [PMID 14681455, 25838379, 26789594, 27023846]; MRPS11 (IntAct) [PMID 14681455, 25838379, 26789594, 27023846]; MRPS12 (IntAct) [PMID 14681455, 25838379, 26789594, 27023846]; MRPS14 (IntAct) [PMID 14681455, 25838379, 26789594, 27023846]; MRPS15 (IntAct) [PMID 14681455, 25838379, 26789594, 27023846]; MRPS16 (IntAct) [PMID 14681455, 25838379, 26789594, 27023846]; MRPS17 (IntAct) [PMID 14681455, 25838379, 26789594, 27023846]; MRPS18B (IntAct) [PMID 14681455, 25838379, 26789594, 27023846]; MRPS18C (IntAct) [PMID 14681455, 25838379, 26789594, 27023846]; MRPS2 (IntAct) [PMID 14681455, 25838379, 26789594, 27023846]; MRPS21 (IntAct) [PMID 14681455, 25838379, 26789594, 27023846]; MRPS22 (IntAct) [PMID 14681455, 25838379, 26789594, 27023846]; MRPS23 (IntAct) [PMID 14681455, 25838379, 26789594, 27023846]; MRPS24 (IntAct) [PMID 14681455, 25838379, 26789594, 27023846]; MRPS25 (IntAct) [PMID 14681455, 25838379, 26789594, 27023846]; MRPS26 (IntAct) [PMID 14681455, 25838379, 26789594, 27023846]; MRPS27 (IntAct) [PMID 14681455, 25838379, 26789594, 27023846]; MRPS28 (IntAct) [PMID 14681455, 25838379, 26789594, 27023846]; MRPS31 (IntAct) [PMID 14681455, 25838379, 26789594, 27023846]; MRPS33 (IntAct) [PMID 14681455, 25838379, 26789594, 27023846]; MRPS34 (IntAct) [PMID 14681455, 25838379, 26789594, 27023846]; MRPS35 (IntAct) [PMID 14681455, 25838379, 26789594, 27023846]; MRPS5 (IntAct) [PMID 14681455, 25838379, 26789594, 27023846].
AURKAIP1 is in a complex with MRPS6 (IntAct) [PMID 14681455, 25838379, 26789594, 27023846]; MRPS7 (IntAct) [PMID 14681455, 25838379, 26789594, 27023846]; MRPS9 (IntAct) [PMID 14681455, 25838379, 26789594, 27023846]; PTCD3 (IntAct) [PMID 14681455, 25838379, 26789594, 27023846].